Transcription factor: CHCHD3 (coiled-coil-helix-coiled-coil-helix domain containing 3)
Species: Homo sapiens
Database: ChEA3 tissue library, retina
Content: genes co-expressed with the factor in samples of this tissue

Co-expressed genes (300):
MDH2, RRP9, AIMP2, MRPS24, TAF9, PHB1, MRPL49, CCT4, RPS14, C1QBP, MRPS15, HSPD1, NPM1, MRPL2, MRPS27, TIMM44, RPF2, ENTR1, COA4, RRP12, HSPE1, PSMA5, HMBS, SLC25A38, FASTKD4,
RPL12, IMP4, PSMD14, STOML2, RPS10, EEF1B2, NELFE, PHB2, TIMM17A, PYCR1, METTL1, WDR46, MRPL18, DNAAF5, DPH2, PDCD2, MRPL11, NOP14, MRPS12, UTP18, NTMT1, MTHFD2, PPIF, MRTO4, PRELID1,
DHX37, SLBP, ABCF2, EIF4EBP1, EIF3B, TEAD4, NR2C2AP, CCT7, SHMT2, EIF3M, POLD2, NSUN5, METTL13, NDUFAF2, RPL22L1, TIMM10, POR, BUD31, MRPL12, PAK1IP1, MALSU1, HGH1, THAP4, HAX1, SNRPC,
PHGDH, RPP40, PSAT1, SFXN4, RP3-461F17.3, CLP1, TACO1, PGAM5, MRPL14, CCT6A, TRAP1, RPS2P5, PSMC3, BOLA2, RPL35, THG1L, NTHL1, HSPA9, PDCD10, MAIP1, RCC1L, GFER, PDCD2L, MTIF2, TBL3,
YRDC, RPL27A, MRPL58, NOP16, KTI12, MRPL4, MRPS2, RPL26L1, MRPL37, BOP1, TRMT61A, NPM3, SND1, NOC2L, PSMC2, STIP1, C19orf48P, MRPL51, MAEA, NOA1, RABGGTB, SLC25A39, PUSL1, NOP2, PTPMT1,
UQCRC1, JTB, NOB1, MRPL38, RPS18, GNPDA1, NAXE, GCC1, BYSL, HINT1, UROD, GGCT, MAPKAPK3, TIMMDC1, TXNDC12, EARS2, RAD9A, TFB2M, NOC4L, TCP1, MTCH2, MRPS35, NME2, MRPL17, NOL6,
COA6, DDX54, DDX31, APEH, GFM2, BRMS1, CYC1, HSF1, ATG101, RPS21, PTDSS1, EEF1A1P6, UQCC5, IMPDH2, RPS2, GALE, LACTB2, PAM16, SPR, CLUH, CCT3, EIF2S2, KRT8P12, LARS2, ALG1,
TRIM11, PSMA2, RPA3, MRPL13, CNIH4, RABL6, ZFAND1, EBNA1BP2, MRPL21, RPS6KB2, RPL18A, ORMDL2, DCUN1D5, ARPC1A, XRCC3, KARS1, SDHB, EIF3I, EXOSC7, DDX28, ALG5, EIF3CL, ZCRB1, SLC52A2, SENP3,
TXN, PSMG3, NXT1, LSM4, BNIP1, TBL2, PES1, MRPL15, YDJC, TARBP2, JMJD7, TNIP2, IFRD2, TXNDC17, SIVA1, ADCK2, PRDX3, FDX2, CTU2, OR7E38P, IARS2, MARS2, LRWD1, PSMD8, TXNL4A,
ADSL, COMMD5, GNPNAT1, BTF3, SLC3A2, TMX2, MRPL10, PSMB4, PSMD4, PSMA1, MIPEP, ZC3HC1, MTHFS, SORD2P, DUS3L, RUVBL1, PTDSS2, MRPS18C, RPL13, RPL29, PSMA7, APRT, HSPA8, IPO4, SDHD,
ZNF282, RPUSD1, CCDC86, RITA1, UCHL3, TSFM, AC004967.7, MROH6, RP11-452G18.2, RFT1, RBBP8, MTX1, TMEM126B, SIGMAR1, RPL24P4, RPSA, CHCHD4, BCL7B, GTF2H1, MRPL47, ATF1, EFTUD2, MRPL36, SSBP1, RPN1,
ENDOG, RARS1, POLR1C, CACYBP, ASL, LONP1, POLR2H, ECI1, ZNF598, NAT10, SELENOH, TOMM40, ZNF593, ABCE1, ATG3, UTP14A, SMARCD2, RPP25L, SNAP47, AC083899.3, CLPTM1L, CDK4, SETD9, NUP37, RP11-288E14.2
